ZNF446 (zinc finger protein 446)
Homo sapiens, ChEA3 tissue library, pancreas

Content: genes co-expressed with the factor in samples of this tissue

Co-expressed genes (300):
ZNF775, TMEM222, DPP7, AGPAT2, SDR39U1, RP11-1134I14.4, RTL8C, CDC34, DOHH, SLC66A1, TECR, F12, TMUB1, DIPK1B, SHISA8, TPGS1, GPSM1, SSBP4, PPP1R35, CTU1, ZNF580, CCS, ALKBH6, RNF126, JUNB,
GCGR, NDUFB1P2, MRPL38, CRIP2, ENDOG, RNF25, MCRIP1, SPAG4, EGFL7, ARF5, WDR18, PTGES2, ZNF837, AC073264.6, AC007325.4, FAM27B, THAP4, METRN, C2CD4B, ABHD8, GADD45G, TCEA2, B3GAT3, SMARCD3, AC002398.9,
RAB24, ATG4D, DXO, PCIF1, ECEL1, TAF6L, UBTD1, GPAA1, NUBP2, TMEM238, PCSK1N, CEBPD, RP11-599B13.6, RP11-46H11.2, RHBDD3, TMEM115, FRS3, RTL8A, SLC66A2, MAP1LC3A, SCRN2, STX16-NPEPL1, ID1, HSPBP1, ZNRF2P1,
GEMIN8P3, PAXX, TSR3, SRRM3, SHARPIN, NT5C, SGTA, HACL2, PLEKHM2, RAB11B, ECI1, TBCB, ZNF444P1, LRP5L, NOL3, RFNG, TNFRSF12A, PRR7, RP11-545G3.2, ARSA, ADRM1, CTC-435M10.3, TSSC4, GET4, RAB26,
MIF, RBM42, ALDOA, ACD, GNPTG, CCDC124, GPS1, FAM3A, PTOV1, DUSP8P5, DDRGK1, CHLSN, TMEM150A, DDA1, SLC39A3, RHBDD2, PIN1, DUS1L, CHMP6, BSG, SCAND1, CTC-209L16.1, RP11-730B22.1, SPNS1, TMPRSS6,
SAMD11, ZFPL1, OTUB1, PHF1, KCNG2, NR1H2, SLC39A13, TMEM37, ZNF574, TRPT1, SSNA1, MNX1, RAD23A, CLDN3, ANKRD54, AP000857.2, ZC3H3, CST3, PEX16, C8orf82, NAA60, SYNGR3, PDF, RPL7L1P9, ARL6IP4,
SCAMP3, CHST8, FAM89B, VEGFB, TMEM129, PEX11G, NPDC1, SDF4, CIB1, SPSB3, RP1-127B20.4, CDIPT, TMEM61, NELFA, REPIN1, FIZ1, STUB1, RPUSD1, NSUN5P2, CD320, FTH1P24, ZFTRAF1, SELENOW, NELFCD, AUP1,
KRT8P15, GAGE12B, ZGPAT, IL17RC, ZNF524, MDH2, ROMO1, SLC33A2, STX10, RAB5CP1, PIH1D1, GRIN3B, GTPBP6, ZNRF1, GPR6, ZNF513, GNA11, ZBTB45, ME3, MLST8, SGSH, AC079150.2, ARL16, LRP3, DPM2,
ZMYND19, TREX1, RP11-299J3.6, RUSC1, NDUFA13, UBE2M, MPG, QTRT1, C19orf47, LEMD2, TRMU, KRTAP16-1, TPRA1, ARAF, OGFOD2, UBE2J2, USP21, MTG1, POLR2E, NRSN2, RP5-1147A1.1, LRRC14, LL0XNC01-73E8.1, DNLZ, ADM,
TRIM74, INPP5E, DEDD2, TMEM175, KB-226F1.4, YJU2B, NLRP1, COPE, NAT14, RP11-760D2.12, MED16, ZNHIT2, RP11-104G3.2, PGP, CYB561D2, KPTN, SLC25A22, ZDHHC12, RNASEK, TOR2A, MBD3, SDHAF1, GFRA4, MRPL28, YWHAQP6,
ZNF579, CTD-2021A8.3, SOCS1, TRAF2, MAP3K14, SLC25A10, ZBTB17, PIGQ, FLOT1, FASTK, FBRS, KLHL17, GADD45B, RP11-452J6.2, EXOSC4, ZDHHC1, AKAP8L, ROGDI, SIRT7, RPL21P122, ZNF205, ZFAND2B, MRPL23, AMPD2, TSEN54,
RAB11FIP3, RP11-404K5.1, CDK9, C1QL1, RNH1, RP11-491H9.3, PRR14, ZNF358, UNC119, LRRC24, LIN37, CFAP119, TP53I13, ZNF598, TMUB2, RAI1, MLF2, RP11-169K19.1, ANKRD65, TMEM54, NOC4L, FLYWCH1, EIF2B4, AC004854.5, PIM3
